GO term: sperm principal piece
Species: Bos taurus
Database: Gene Ontology annotations
Description: The segment of the sperm flagellum where the mitochondrial sheath ends, and the outer dense fibers (ODFs) associated with outer axonemal doublets 3 and 8 are replaced by the 2 longitudinal columns of the fibrous sheath (FS) which run the length of the principal piece and are stabilized by circumferential ribs. The principal piece makes up ~2/3 of the length of the sperm flagellum and is defined by the presence of the FS and of only 7 (rather than 9) ODFs which taper and then terminate near the distal end of the principal piece.
Identifier: GO:0097228
Parent terms: is a cellular anatomical structure; part of sperm flagellum
Aspect: cellular component
Evidence codes: IBA biological aspect of ancestor; IEA electronic annotation; ISS sequence or structural similarity

Genes annotated directly (10):
- AKAP3 (A-kinase anchoring protein 3): is active in, IBA | located in, IEA; ISS
- CABS1 (calcium binding protein, spermatid associated 1): is active in, IBA | located in, ISS; IEA
- CATSPER4 (cation channel sperm associated 4): is active in, IBA | located in, IEA
- CATSPERD (cation channel sperm associated auxiliary subunit delta): is active in, IBA | located in, ISS
- CATSPERE (catsper channel auxiliary subunit epsilon): is active in, IBA | located in, IEA
- CCDC42 (coiled-coil domain containing 42): located in, ISS; IEA
- EFCAB9 (EF-hand calcium binding domain 9): is active in, IBA | located in, IEA
- FSCB (fibrous sheath CABYR binding protein): is active in, IBA
- ODF2 (outer dense fiber of sperm tails 2): located in, ISS
- SCNN1A (sodium channel epithelial 1 subunit alpha): located in, ISS

Genes annotated directly: located in, IEA (36):
- CCDC34 (coiled-coil domain containing 34)
- CATSPER1 (cation channel sperm associated 1)
- ENKUR (enkurin, TRPC channel interacting protein)
- TUBB1 (tubulin beta 1 class VI)
- SPAG6 (sperm associated antigen 6)
- TTC29 (tetratricopeptide repeat domain 29)
- CETN1 (centrin 1)
- DNAH8 (dynein axonemal heavy chain 8)
- TUBB (tubulin beta class I)
- DRC8 (dynein regulatory complex subunit 8)
- KIF2A (kinesin family member 2A)
- TEKT3 (tektin 3)
- CATSPERT (catsper channel auxiliary subunit tau)
- CFAP58 (cilia and flagella associated protein 58)
- SLC9B2 (solute carrier family 9 member B2)
- SPA17 (sperm autoantigenic protein 17)
- CATSPER3 (cation channel sperm associated 3)
- TEKT2 (tektin 2)
- AKAP4 (A-kinase anchoring protein 4)
- CATSPER2 (cation channel sperm associated 2)
- IFT81 (intraflagellar transport 81)
- IFT172 (intraflagellar transport 172)
- FSIP2 (fibrous sheath interacting protein 2)
- CABYR (calcium binding tyrosine phosphorylation regulated)
- TUBB4A (tubulin beta 4A class IVa)
- AK7 (adenylate kinase 7)
- CETN2 (centrin 2)
- TEKT4 (tektin 4)
- CATSPERH (catsper channel auxiliary subunit eta)
- CFAP45 (cilia and flagella associated protein 45)
- PACRG (parkin coregulated)
- ROPN1 (rhophilin associated tail protein 1)
- ADAM32 (ADAM metallopeptidase domain 32)
- CATSPERG (cation channel sperm associated auxiliary subunit gamma)
- PMFBP1 (polyamine modulated factor 1 binding protein 1)
- TUBB3 (tubulin beta 3 class III)
